Organism: Danio rerio
Source: FishEnrichr library GO Biological Process GeneRIF
Set type: genes linked to the term through PubMed papers that mention both

Genes (11):
192346, fam49a, foxn1, il7r, irf7, jak2a, ndrg1b, ptenb, ptger4a, socs1a, stat5a

Gene set: T cell differentiation in thymus (GO:0033077)
